microRNA set: chr2 6416779 6417059
Species: Sus scrofa
Database: miEAA, miRBase Cluster precursor

microRNAs (2):
ssc-mir-192, ssc-mir-194a
